Organism: Xenopus tropicalis
Source: Alliance of Genome Resources disease annotations
Evidence codes: IEA electronic annotation

Associated genes (5):
- krt12.2 (keratin 12, gene 2): implicated via orthology, IEA based on KRT12 (Hsa)
- krt12.3 (keratin 12, gene 3): implicated via orthology, IEA based on KRT12 (Hsa)
- krt12.4 (Keratin 12, gene 4): implicated via orthology, IEA based on KRT12 (Hsa)
- krt12.5 (keratin 12, gene 5): implicated via orthology, IEA based on KRT12 (Hsa)
- krt24 (keratin 24): implicated via orthology, IEA based on KRT12 (Hsa)

Disease: Meesmann corneal dystrophy 1
A Messmann corneal dystrophy that is characterized by the presence of multitudinous microcysts within the anterior epithelium and that has material basis in heterozygous mutation in the KRT12 gene on chromosome 17q21.
Identifier: DOID:0080670
Synonyms: MECD1
Parent terms: is a autosomal dominant disease; is a Meesmann corneal dystrophy
